# Photosensitive epilepsy

Organism: Homo sapiens
Source: Enrichr library Rare Diseases GeneRIF Gene Lists
Set type: genes associated with a disease
Resource: https://www.ncbi.nlm.nih.gov/gene/about-generif

Genes (21):
ALDH5A1, ARHGEF9, BRD2, CHD2, CNTNAP2, GABRA1, GLRA1, GLRB, GLUD1, GOSR2, GRIN2A, GRM4, KCNA1, KCNQ2, LGI1, NEDD4L, PLA2G6, PLPBP, SCARB2, SCN1A, TRPC4
